Organism: Homo sapiens
Source: Probes & Drugs

Targets (4):
- CTSS (cathepsin S): biochemical pActivity 5.44
- CTSB (cathepsin B): biochemical pActivity 4.29
- CTSK (cathepsin K): biochemical pActivity 8.52
- CTSL (cathepsin L): biochemical pActivity 6.27

Compound: PD080941
